promonocyte - Bone Marrow
Homo sapiens, Enrichr library HuBMAP ASCTplusB augmented 2022

Set type: marker genes of a cell type
Resource: https://hubmapconsortium.github.io/ccf-asct-reporter/

Genes (106):
ABI3, ACTB, ADAP2, ADRB2, ALOX5, ALOX5AP, ASGR2, ATOSB, CCR1, CCR2, CCR5, CD101, CD1D, CD200R1, CD300C, CD300E, CD68, CD86, CDKN1A, CEBPD, CFP, CSF1R, CST3, CTSH, CTSZ,
CX3CR1, CYBB, DOK2, FCGR2C, FCN1, FGL2, FGR, FKBP15, GIMAP4, GIMAP8, GMFG, GPR65, HCK, HLA-DRA, IL10RA, IL13RA1, ITGAL, ITGAM, ITGB7, ITPRIP, JAZF1, KCNQ1, LGALS3, LILRA1, LILRB2,
LRRC25, LY86, MNDA, MPEG1, MS4A6A, MYL6, NCF2, NFAM1, NLRC4, NOD2, OTULINL, PFDN5, PGAP6, PLBD2, PLEKHO2, PLPPR2, PRKCD, PTMA, RASSF4, RPL10, RPL15, RPL19, RPL21, RPL32, RPL35,
RPL39, RPS11, RPS14, RPS19, RPS27, RPS29, RPS3, RXRA, S100A4, S100A6, S100A8, SAMHD1, SERTAD3, SIGLEC7, SIGLEC9, SIRPA, SIRPB1, SLCO4C1, SMPD1, SP140, SPRYD3, SRXN1, TLDC2, TLR8, TMEM176B,
TMSB10, TMSB4X, UBB, VASP, WAS, ZBTB7B
